Organism: Danio rerio
Source: Gene Ontology annotations
Aspect: molecular function
Evidence codes: IBA biological aspect of ancestor; IEA electronic annotation; ISS sequence or structural similarity

Genes annotated directly (2):
- nmt1b (N-myristoyltransferase 1b): enables, IEA
- nmt2 (N-myristoyltransferase 2): enables, IEA; ISS; IBA

GO term: glycylpeptide N-tetradecanoyltransferase activity
Catalysis of the reaction: tetradecanoyl-CoA + glycyl-peptide = CoA + N-tetradecanoylglycyl-peptide.
Identifier: GO:0004379
Synonyms: N-myristoyltransferase activity
Parent terms: is a myristoyltransferase activity
